Organism: Homo sapiens
Source: DisGeNET, all sources
Class: Finding

Score 0.1 to 0.3 (15):
ABCD1 PEX1 PEX6 PEX10 PEX12 PEX13 PEX14 PEX19 PEX2 PEX5 PEX3 PEX11B PEX16 PEX26 PNPLA2

Disease: Very long chain fatty acid accumulation
UMLS: C3279397
